# IL21-AS1 (IL21 antisense RNA 1)

Organism: Homo sapiens
Source: LncTarD

Negatively regulated targets (1):
- IL2 (interleukin 2): Systemic lupus erythematosus, immune response(+) ; PMID 34895341
